Organism: Homo sapiens
Source: Enrichr library Enrichr Libraries Most Popular Genes
Set type: genes that appear most often in gene set libraries or data types
Resource: http://amp.pharm.mssm.edu/Enrichr

Genes (111):
- INSR (insulin receptor)
- APC (APC regulator of Wnt signaling pathway)
- GNAI2 (G protein subunit alpha i2)
- LMNA (lamin A/C)
- GCK (glucokinase)
- CDH1 (cadherin 1)
- CSNK2A1 (casein kinase 2 alpha 1)
- PTGIR (prostaglandin I2 receptor)
- CREBBP (CREB binding lysine acetyltransferase)
- MYH7 (myosin heavy chain 7)
- STAT3 (signal transducer and activator of transcription 3)
- GTF2B (general transcription factor IIB)
- DRD1 (dopamine receptor D1)
- CCND1 (cyclin D1)
- NHERF1 (NHERF family PDZ scaffold protein 1)
- AIP (AHR interacting HSP90 co-chaperone)
- IGF1R (insulin like growth factor 1 receptor)
- MEN1 (menin 1)
- BUB1 (BUB1 mitotic checkpoint serine/threonine kinase)
- PPARG (peroxisome proliferator activated receptor gamma)
- POLG (DNA polymerase gamma, catalytic subunit)
- HDAC2 (histone deacetylase 2)
- PSEN1 (presenilin 1)
- TNF (tumor necrosis factor)
- DRD2 (dopamine receptor D2)
- TP53 (tumor protein p53)
- CAV1 (caveolin 1)
- PTPRU (protein tyrosine phosphatase receptor type U)
- RELA (RELA proto-oncogene, NF-kB subunit)
- PPP2CA (protein phosphatase 2 catalytic subunit alpha)
- PLAG1 (PLAG1 zinc finger)
- LIPC (lipase C, hepatic type)
- POU2F1 (POU class 2 homeobox 1)
- TFAP2A (transcription factor AP-2 alpha)
- LHB (luteinizing hormone subunit beta)
- HNF1B (HNF1 homeobox B)
- PTPN22 (protein tyrosine phosphatase non-receptor type 22)
- PIK3CA (phosphatidylinositol-4,5-bisphosphate 3-kinase catalytic subunit alpha)
- CTBP1 (C-terminal binding protein 1)
- ADORA2A (adenosine A2a receptor)
- KCNJ11 (potassium inwardly rectifying channel subfamily J member 11)
- GATA1 (GATA binding protein 1)
- PTK2 (protein tyrosine kinase 2)
- ADCY2 (adenylate cyclase 2)
- ARHGEF4 (Rho guanine nucleotide exchange factor 4)
- JAK1 (Janus kinase 1)
- EGFR (epidermal growth factor receptor)
- CDX2 (caudal type homeobox 2)
- CXCR2 (C-X-C motif chemokine receptor 2)
- PTPRK (protein tyrosine phosphatase receptor type K)
- LHCGR (luteinizing hormone/choriogonadotropin receptor)
- HFE (homeostatic iron regulator)
- PIK3R1 (phosphoinositide-3-kinase regulatory subunit 1)
- RPGR (retinitis pigmentosa GTPase regulator)
- PPARA (peroxisome proliferator activated receptor alpha)
- CASP8 (caspase 8)
- HSP90AA1 (heat shock protein 90 alpha family class A member 1)
- FOS (Fos proto-oncogene, AP-1 transcription factor subunit)
- LRP5 (LDL receptor related protein 5)
- RGS18 (regulator of G protein signaling 18)
- CTNNB1 (catenin beta 1)
- TSHB (thyroid stimulating hormone subunit beta)
- FUS (FUS DNA/RNA binding protein)
- ADCY1 (adenylate cyclase 1)
- ADCY5 (adenylate cyclase 5)
- NCOR2 (nuclear receptor corepressor 2)
- DSP (desmoplakin)
- CAV3 (caveolin 3)
- CTLA4 (cytotoxic T-lymphocyte associated protein 4)
- AHR (aryl hydrocarbon receptor)
- CGA (glycoprotein hormones, alpha polypeptide)
- IQGAP1 (IQ motif containing GTPase activating protein 1)
- SMAD1 (SMAD family member 1)
- ERBB2 (erb-b2 receptor tyrosine kinase 2)
- CEBPA (CCAAT enhancer binding protein alpha)
- GIPC1 (GIPC PDZ domain containing family member 1)
- NFKB1 (nuclear factor kappa B subunit 1)
- TSHR (thyroid stimulating hormone receptor)
- KPNA2 (karyopherin subunit alpha 2)
- ARNT (aryl hydrocarbon receptor nuclear translocator)
- PTEN (phosphatase and tensin homolog)
- AXIN2 (axin 2)
- SCN1A (sodium voltage-gated channel alpha subunit 1)
- KRAS (KRas proto-oncogene, GTPase)
- IRS1 (insulin receptor substrate 1)
- NR2F1 (nuclear receptor subfamily 2 group F member 1)
- VIPR1 (vasoactive intestinal peptide receptor 1)
- RET (ret proto-oncogene)
- PRKACA (protein kinase cAMP-activated catalytic subunit alpha)
- HNF4A (hepatocyte nuclear factor 4 alpha)
- RETN (resistin)
- HNF1A (HNF1 homeobox A)
- JAK2 (Janus kinase 2)
- CREB1 (cAMP responsive element binding protein 1)
- CSNK2A2 (casein kinase 2 alpha 2)
- GNAS (GNAS complex locus)
- PTPN13 (protein tyrosine phosphatase non-receptor type 13)
- ENPP1 (ectonucleotide pyrophosphatase/phosphodiesterase 1)
- THRA (thyroid hormone receptor alpha)
- EP300 (EP300 lysine acetyltransferase)
- BRCA2 (BRCA2 DNA repair associated)
- GNAQ (G protein subunit alpha q)
- AKAP13 (A-kinase anchoring protein 13)
- OPRD1 (opioid receptor delta 1)
- TTN (titin)
- HMGA2 (high mobility group AT-hook 2)
- CEP290 (centrosomal protein 290)
- CDK1 (cyclin dependent kinase 1)
- IRF1 (interferon regulatory factor 1)
- ADRB2 (adrenoceptor beta 2)
- CRHR1 (corticotropin releasing hormone receptor 1)

Gene list: OMIM Expanded
